# TG(20:4(5Z,8Z,11Z,14Z)/22:4(7Z,10Z,13Z,16Z)/20:4(8Z,11Z,14Z,17Z))

Organism: Homo sapiens
Source: Harmonizome dataset HMDB Metabolites of Enzymes
Set type: metabolite
Association: protein-metabolite associations by manual literature curation
Measurement: association by literature curation

Genes (34):
APOA1, MOGAT2, APOC3, APOB, APOA4, CES1, DGAT2, MOGAT3, LIPE, PNLIPRP2, PNPLA4, PNLIPRP1, CD36, MGLL, PLB1, LIPG, CPT1A, SLC27A1, LIPC, LPL, CPT2, PNPLA3, MOGAT1, LIPA, APOA5,
MTTP, CEL, PNLIP, CETP, APOE, CPT1B, DGAT1, P4HB, LIPF

Link: http://www.hmdb.ca/metabolites/HMDB54249
